GO term: actin binding
Species: Bos taurus
Database: Gene Ontology annotations
Description: Binding to monomeric or multimeric forms of actin, including actin filaments.
Identifier: GO:0003779
Parent terms: is a cytoskeletal protein binding
Child terms with annotated genes: actin monomer binding (18); actin filament binding (142)
Aspect: molecular function
Evidence codes: IBA biological aspect of ancestor; IDA direct assay; IEA electronic annotation; ISA sequence alignment; ISS sequence or structural similarity

Genes annotated directly (6):
- ANG (angiogenin, ribonuclease, RNase A family, 5): enables, IDA PMID:2006162; IDA PMID:7679494
- FSCN2 (fascin actin-bundling protein 2, retinal): enables, ISS
- KCNMA1 (potassium calcium-activated channel subfamily M alpha 1): enables, ISA PMID:8973172
- NCALD (neurocalcin delta): enables, ISS; IBA
- PHACTR4 (phosphatase and actin regulator 4): enables, ISS; IBA
- SCIN (scinderin): enables, IDA PMID:8780652

Genes annotated directly: enables, IEA (139):
NF2, WAS, DBNL, SSH2, A0A3Q1MNZ5, NRAP, SPIRE1, PLEKHG3, CFL2, CNN3, FXYD5, DIAPH1, JMY, EPB41L1, P4HB, DSTN, EPS8, XIRP1, PFN4, SPIRE2, CFL1, COBL, HIP1, SHROOM3, CNN2,
DAG1, ABLIM2, LMOD2, NEBL, SHROOM1, GC, FHDC1, GMFB, SPTBN2, MYO9B, RAI14, LMOD1, SVIL, VIL1, MYOZ2, VILL, UACA, CNN1, MTSS1, LOC132342139, TNNI3, DIAPH2, KLHL2, DAAM2, DIAPH3,
ALKBH4, TLN2, FMNL1, SPEF1, SHROOM2, A0A3Q1LKJ1, CXCR4, WASF3, HCLS1, AVIL, EPB41L2, MYH9, HIP1R, TPRN, VASP, TWF2, WIPF1, YWHAH, PPP1R42, INF2, TRPM7, HOOK1, EPS8L2, DAAM1, WIPF3,
NOD2, MTSS2, UTRN, LRRK2, HPCA, LMOD3, FLII, ABLIM1, GAS2L3, PARVB, VASH2, A0ABI0P544, GMFG, CROCC, KIF18A, KLHL27, PACRG, WIPF2, WASF1, GRID2IP, SPTBN4, TLN1, CTTN, CAP2, LIMCH1,
ESPN, FMNL2, CALD1, VASH1, SNCA, ANKRD35, VCL, FHOD3, LSP1, COTL1, FSCN1, NEB, SPTBN1, CDK5R1, WHAMM, XIRP2, CORO1A, WASHC1, ABL1, FMNL3, CCR5, SPTB, ADD2, TLNRD1, A0ABI0P1R2,
GIPC1, KPTN, MRTFA, EPB41, FHOD1, GSN, ABRA, CDK5R2, WASF2, ERMN, CCDC88A, MACF1, EPB41L3, ANKRD24

Genes annotated directly: enables, IBA (15):
- MAP1S (microtubule associated protein 1S)
- MAP1B (microtubule associated protein 1B)
- PDLIM1 (PDZ and LIM domain 1)
- VPS16 (VPS16 core subunit of CORVET and HOPS complexes)
- PDLIM7 (PDZ and LIM domain 7)
- SYNPO2L (synaptopodin 2 like)
- EPS8L3 (EPS8 signaling adaptor L3)
- LDB3 (LIM domain binding 3)
- PDLIM3 (PDZ and LIM domain 3)
- PHACTR3 (phosphatase and actin regulator 3)
- TMOD4 (tropomodulin 4)
- TMOD3 (tropomodulin 3)
- TMOD2 (tropomodulin 2)
- PDLIM2 (PDZ and LIM domain 2)
- PDLIM4 (PDZ and LIM domain 4)

Genes annotated directly: enables, IEA; IBA (13):
CAP1 E1BHJ0 EZR MSN PARVA PARVG PFN1 PFN2 PFN3 RDX SSH1 SSH3 WASL

Genes annotated directly: enables, IBA; IEA (8):
- FHL3 (four and a half LIM domains 3)
- FMN1 (formin 1)
- LOC614741 (formin-2)
- LRRC10 (leucine rich repeat containing 10)
- MAP1A (microtubule associated protein 1A)
- MYRIP (myosin VIIA and Rab interacting protein)
- PLEKHH2 (pleckstrin homology, MyTH4 and FERM domain containing H2)
- SYNPO (synaptopodin)

Genes annotated directly: enables, IEA; ISS (5):
CAPZB, CORO7, TWF1, DMTN, MSRB1

Genes annotated directly: enables, ISS; IBA; IEA (4):
MICAL1 MICAL2 TMOD1 MICAL3

Further genes annotated to more specific terms (98):
- A0A3Q1LTD7
- A0ABI0P1U5
- ABITRAM (actin binding transcription modulator)
- ACTN1 (actinin alpha 1)
- ACTN2 (actinin alpha 2)
- ACTN3 (actinin alpha 3)
- ACTN4 (actinin alpha 4)
- ACTR2 (actin related protein 2)
- ACTR3 (actin related protein 3)
- ADD3 (adducin 3)
- AIF1 (allograft inflammatory factor 1)
- AJUBA (ajuba LIM protein)
- AMOTL2 (angiomotin like 2)
- ANXA6 (annexin A6)
- ARPC2 (actin related protein 2/3 complex subunit 2)
- ARPC3 (actin related protein 2/3 complex subunit 3)
- ARPC4 (actin related protein 2/3 complex subunit 4)
- ARPC5 (actin related protein 2/3 complex subunit 5)
- BLOC1S6 (biogenesis of lysosomal organelles complex 1 subunit 6)
- CAPG (capping actin protein, gelsolin like)
- CAPZA1 (capping actin protein of muscle Z-line subunit alpha 1)
- CAPZA2 (capping actin protein of muscle Z-line subunit alpha 2)
- CLMN (calmin)
- COBLL1 (cordon-bleu WH2 repeat protein like 1)
- CORO1B (coronin 1B)
- CORO2A (coronin 2A)
- CORO2B (coronin 2B)
- CTNNA1 (catenin alpha 1)
- CTNNA3 (catenin alpha 3)
- CTNNAL1 (catenin alpha like 1)
- CYFIP1 (cytoplasmic FMR1 interacting protein 1)
- EFHD2 (EF-hand domain family member D2)
- EGFR (epidermal growth factor receptor)
- EHBP1L1 (EH domain binding protein 1 like 1)
- ESPNL (espin like)
- FERMT1 (FERM domain containing kindlin 1)
- FLNB (filamin B)
- FLNC (filamin C)
- FSCN3 (fascin actin-bundling protein 3)
- GAS2L1 (growth arrest specific 2 like 1)
- GAS2L2 (growth arrest specific 2 like 2)
- GJB6 (gap junction protein beta 6)
- IQGAP2 (IQ motif containing GTPase activating protein 2)
- ITPRID2 (ITPR interacting domain containing 2)
- KBTBD13 (kelch repeat and BTB domain containing 13)
- LASP1 (LIM and SH3 protein 1)
- LCP1 (lymphocyte cytosolic protein 1)
- LIMA1 (LIM domain and actin binding 1)
- LIMD2 (LIM domain containing 2)
- LUZP1 (leucine zipper protein 1)
- MARCKS (myristoylated alanine rich protein kinase C substrate)
- MARCKSL1 (MARCKS like 1)
- MICALL1 (MICAL like 1)
- MISP (mitotic spindle positioning)
- MYH1 (myosin heavy chain 1)
- MYH10 (myosin heavy chain 10)
- MYH11 (myosin heavy chain 11)
- MYH13 (myosin heavy chain 13)
- MYH14 (myosin heavy chain 14)
- MYH15 (myosin heavy chain 15)
- MYH2 (myosin heavy chain 2)
- MYH3 (myosin heavy chain 3)
- MYH4 (myosin heavy chain 4)
- MYH6 (myosin heavy chain 6)
- MYH7 (myosin heavy chain 7)
- MYH7B (myosin heavy chain 7B)
- MYH8 (myosin heavy chain 8)
- MYL12A (myosin, light chain 12A, regulatory, non-sarcomeric)
- MYL2 (myosin light chain 2)
- MYO10 (myosin X)
- MYO18A (myosin XVIIIA)
- MYO18B (myosin XVIIIB)
- MYO1D (myosin ID)
- MYO6 (myosin VI)
- MYO7A (myosin VIIA)
- NEXN (nexilin F-actin binding protein)
- PHPT1 (phosphohistidine phosphatase 1)
- PICK1 (protein interacting with PRKCA 1)
- PKNOX2 (PBX/knotted 1 homeobox 2)
- PLS1 (plastin 1)
- PLS3 (plastin 3)
- PPP1R9B (protein phosphatase 1 regulatory subunit 9B)
- PRKCE (protein kinase C epsilon)
- RCSD1 (RCSD domain containing 1)
- SHROOM4 (shroom family member 4)
- SLC6A4 (solute carrier family 6 member 4)
- SPTA1 (spectrin alpha, erythrocytic 1)
- SYNE3 (spectrin repeat containing nuclear envelope family member 3)
- TAGLN2 (transgelin 2)
- TAGLN3 (transgelin 3)
- TMEM201 (transmembrane protein 201)
- TMSB10 (thymosin beta 10)
- TMSB4 (thymosin beta-4-like)
- TPM1 (tropomyosin 1)
- TPM2 (tropomyosin 2)
- TPM3 (tropomyosin 3)
- TULP1 (TUB like protein 1)
- WDR1 (WD repeat domain 1)
